Organism: Rattus norvegicus
Source: miEAA, miRWalk Organs mature

microRNAs (1):
- rno-miR-21-5p

microRNA set: Dentate Gyrus
